Disease: oculocutaneous albinism type III
Species: Xenopus tropicalis
Database: Alliance of Genome Resources disease annotations
Description: An oculocutaneous albinism that has material basis in an autosomal recessive mutation of the TYRP1 gene on chromosome 9p23.
Identifier: DOID:0070097
Synonyms: albinism 3; albinism III; OCA3; oculocutaneous albinism type 3; ROCA; rufous OCA
Parent terms: is a Nonsyndromic Oculocutaneous Albinism
Evidence codes: IEA electronic annotation

Associated genes (1):
- tyrp1 (tyrosinase-related protein 1): implicated via orthology, IEA based on TYRP1 (Hsa)
